Organism: Homo sapiens
Source: DSigDB
Evidence: PubChem bioassay activity

Targets (8):
- CYP19A1 (cytochrome P450 family 19 subfamily A member 1): Potency 29.8493 uM
- NFE2L2 (NFE2 like bZIP transcription factor 2): Ratio Potency (uM) 9.43844 uM
- AR (androgen receptor): Ratio Potency (uM) 7.56242 uM; Potency 9.5205 uM
- PPARD (peroxisome proliferator activated receptor delta)
- AHR (aryl hydrocarbon receptor): AhR Potency (uM) 11.4358 uM
- ESR1 (estrogen receptor 1): Potency 2.3914 uM; Ratio Potency (uM) 4.77156 uM; ER Potency (uM) 15.5454 uM; Potency 23.7101 uM
- NR1H4 (nuclear receptor subfamily 1 group H member 4): Ratio Potency (uM) 14.3957 uM
- PPARG (peroxisome proliferator activated receptor gamma)

Compound: DEVAZEPIDE
